# proximal/distal pattern formation

Organism: Caenorhabditis elegans
Source: Gene Ontology annotations
Aspect: biological process
Evidence codes: IMP mutant phenotype

The regionalization process in which specific areas of cell differentiation are determined along a proximal/distal axis. The proximal/distal axis is defined by a line that runs from main body (proximal end) of an organism outward (distal end).

Genes annotated directly (1):
- sys-1 (Beta-catenin homolog sys-1): involved in, IMP PMID:15935762

Further genes annotated to more specific terms (4):
lin-18, lit-1, pop-1, wrm-1

Identifier: GO:0009954
Parent terms: is a regionalization
Child terms with annotated genes: proximal/distal axis specification (5)
